GO term: negative regulation of protein oxidation
Species: Caenorhabditis elegans
Database: Gene Ontology annotations
Description: Any process that stops, prevents or reduces the frequency, rate or extent of protein oxidation.
Identifier: GO:1904807
Synonyms: down regulation of protein amino acid oxidation; down regulation of protein oxidation; down-regulation of protein amino acid oxidation; down-regulation of protein oxidation; downregulation of protein amino acid oxidation; downregulation of protein oxidation
Parent terms: is a negative regulation of protein modification process; is a regulation of protein oxidation
Regulates: negatively regulates protein oxidation
Aspect: biological process
Evidence codes: IGI genetic interaction; IMP mutant phenotype

Genes annotated directly (2):
- zmp-2 (Matrix metalloproteinase-B): involved in, IGI with vit-6 PMID:24957743; IMP PMID:24957743
- vit-6 (Vitellogenin-6): involved in, IGI with zmp-2 PMID:24957743
